# GOBP_REGULATION_OF_LEUKOCYTE_DIFFERENTIATION

Organism: Homo sapiens
Source: MSigDB 2026.2.Hs, GO biological process

regulation of leukocyte differentiation

Members (294):
NFKBID, FCRL3, LTF, SMARCA4, SOX12, SFRP1, IL10, TNFSF4, TOX, ACTL6A, CD4, CD46, FBXW7, TMEM64, LILRB4, IFNA2, ZFP36L1, LGALS9, IRF4, TMEM176B, VSIR, LRRC17, LILRB2, PSMB4, IL5,
LAG3, PSMB2, CDK6, GLI3, TAOK3, IFNG, KISS1R, BRD4, EVI2B, MIR21, ERFE, DLK1, PSMA1, CEBPB, MTOR, EP300, AMBRA1, PSMB10, TNFRSF11A, RC3H2, NCKAP1L, ZBTB1, STAC2, PTPN2, AXL,
PF4, TESPA1, NKAP, MIR145, IL36B, IFNL1, STAT5A, FOXP1, MAFB, HLA-DRB1, GATA3, ZNF683, IL12B, CLPTM1, CLEC12A, LEF1, FCGR2B, SART1, C1QC, INPP5D, RPTOR, IRF1, FOXP3, CDKN2A, BRD2,
CD86, PSMA3, SHH, BGLAP, IL2RG, PSMA5, CD69, SMARCD2, CEACAM1, METTL3, BMP4, MIR486-1, TM4SF19, NOTCH2, SMARCD3, FOXO3, FANCA, POU4F2, SMARCE1, IL7, ZC3H8, AGER, RAG1, TCTA, CD2,
IL4I1, JAK3, PNP, NEDD9, TRAF6, DCSTAMP, PRKCZ, PSMB9, IL17A, MYC, TREM2, ZFPM1, HAX1, PCK1, OCSTAMP, TESC, RUNX1, PCID2, CD27, ID2, FOXJ1, CCR1, RHOH, LILRB1, VNN1,
ARID1B, HLA-B, RHOA, TCF7, CR1, HLA-G, ZAP70, UBASH3B, FES, CBFB, TMEM131L, QKI, RAG2, BRD7, INHBA, ZBTB7B, FBN1, KISS1, SOX13, LIF, AP3B1, SMARCB1, DUSP10, CASP8, JUNB,
IRF7, PSMB1, SMARCD1, IL34, IL12RB1, HCLS1, PBRM1, CD80, PSMA7, GPR55, RIPK1, NLRP3, PHF10, GPR65, SLAMF8, PIK3R6, PRKDC, PRDM16, PSMB8, ADIPOQ, RC3H1, MIR223, ANXA1, RARA, BTK,
PSMB3, IHH, TNFSF18, PSMA2, KCNK18, TLR3, INHA, PSMA4, TRIB1, CRTAM, IL18, XRCC6, PSG9, SH3RF1, IL4R, ACIN1, MIR125B1, IL23A, BCL6, KAT5, HLA-DRA, ZFP36L2, GPR137B, PPP3CA, SPINK5,
TFE3, CCL19, MDK, PPARGC1B, ARID2, TMEM176A, SMARCC1, DUSP18, NFAM1, IL23R, PSMA6, ZBTB16, MMP14, CD74, SMARCA2, TGFB1, GLI2, OPA1, IL2RB, CCR2, TMEM178A, TGFBR2, ARID1A, SOX4, TYROBP,
TBX21, SYK, PRELID1, BATF, PRKCA, ZC3H12A, NFKBIZ, ZNF675, LGALS1, KLHL25, TNFSF9, CSF1, TNFAIP6, TLR4, CTLA4, IKZF3, MALT1, CALCA, FADD, CARTPT, ASCL2, APCS, PLA2G3, CAMK4, TNF,
SOCS1, SOD1, ACTB, IL2RA, LILRB3, IL2, PRXL2A, ZMIZ1, HOXA7, HSF1, POU4F1, SLC4A2, SPI1, RUNX3, EEIG1, IFNB1, CCL3, IL7R, MIR30B, ACTL6B, CORO1C, RASGRP1, IL13RA1, DDRGK1, CTNNBIP1,
ABL1, FSTL3, ADAM8, TLR9, HMGB1, GPR137, SOCS5, IL27, TNFSF11, IL4, GAS6, SMARCC2, PRDM1, XBP1, FOXN1, KAT2A, LOXL3, SMAD7, METTL14

Exact source: GO:1902105
